NCIH211 (part 1 of 2)
Homo sapiens, Harmonizome dataset CCLE Cell Line Gene CNV Profiles

Human small cell lung cancer cell line. (BRENDA Tissue and Enzyme Source Ontology, BTO_0004427)

Set type: cell line
Association: gene-cell line associations by copy number variation of gene across cell lines
Measurement: copy number variation by microarray

High copy number (1364):
RMST GOLGA8T LINC02249 TRAFD1 SRSF7 GALM SIGLEC9 PPP2CB UBXN8 SMIM18 GSR GTF2E2 MID1 LINC00469 HECTD4 PUS7 FAM41C LOC100130417 RBPMS LOC100288069 LINC00115 LINC01128 ISG15 PLEKHN1 PERM1
HES4 KLHL17 NOC2L SAMD11 PTH2R CASP4 ARHGEF35 RSPO2 IDH1-AS1 IDH1 PIKFYVE CPS1-IT1 MYL1 RPE MAP2 ACADL UNC80 KANSL1L RNF223 C1orf159 ZFAT-AS1 CCNYL1 MIR4775 FZD5 PLEKHM3
CASP12 DCSTAMP LRP12 CBLN2 KLK3 KLKP1 KLK2 LOC100505776 EFR3A OC90 HHLA1 AGRN SERPINB8 LINC00305 SERPINB2 HMSD SERPINB10 LOC400654 LOC284294 ENY2 NUDCD1 MIR1260B JRKL CRYGB CRYGC
CRYGD CRYGA LOC100507443 EIF3E CCDC82 LANCL1 CPS1 LINC01342 MIR429 MIR200A MIR200B MIR30D MIR30B METTL21A CREB1 CASP5 JRKL-AS1 TNFRSF18 TTLL10 B3GALT6 SDF4 TNFRSF4 HPYR1 SOCS6 CD226
RTTN TMX3 MIR548AV DPYS NSMCE3 LOC286094 LOC200726 MIR3130-1 MDH1B MIR3130-2 FASTKD2 CPO DYTN SYBU HCCS TRHR EMC2 LOC100505549 LOC100289656 GOLGA6L7 PDCD6IPP2 MIR3591 MIR122 ZFAT KCNQ3
EEF1B2 SNORA41 SNORD51 CMKLR2 NDUFS1 INO80D B3GALT1 ZDBF2 RIMS2 WHAMMP2 C1QTNF12 NETO1 DOK6 ST3GAL1 UBE3A ADAM23 MIR2355 KLF7 KCNV1 ASAP1-IT1 DSEL CCN4 NDRG1 CARF CCDC102B
AMELX LINC01203 EGFL6 ATXN3L TMEM74 CYP20A1 ABRA BOD1L2 FECH ONECUT2 NARS1 ST8SIA3 LINC-ROR ASAP1-IT2 MIR5194 TMSB4X GS1-600G8.3 FAM9C MSL3 TLR7 ASAP1 TLR8-AS1 TLR8 MAML2 ALPK2
ZNF532 LOC100505474 SERPINB7 ICOS DNAAF11 OACYLP LOC643733 PRPS2 MIR5011 GCSHP3 KHDRBS3 ORC2 NIF3L1 FZD7 SUMO1 SNORD115-47 SNORD115-42 SNORD115-45 SNORD115-44 SNORD115-41 SNORD115-40 SNORD115-48 CD28 CTLA4 NEDD4L
TCEANC GLRA2 TMEM71 GEMIN8 TXNL1 SLA PHF20L1 PMAIP1 ZFPM2 TG CDH20 EBAG9 CYRIB RAPH1 ABI2 RPL6 WDR12 SERPINB5 SERPINB13 SERPINB12 SERPINB4 VPS4B KDSR ZCCHC2 TNFRSF11A
PHLPP1 CCDC68 LMAN1 RNF152 RAB27B CPLX4 PKHD1L1 RAX DYNAP MIR4529 TCF4 CCBE1 MIR186 ZRANB2 ZRANB2-AS1 MALT1 OAS3 OAS2 OAS1 RPH3A SERPINB11 DEFB109A GRP SEC11C DDX18
INSIG2 MAL2 ANGPT1 GABRA5 LOC643542 ENTREP2 TJP1 CDH19 CASP8 FLACC1 NRP2 CLK1 PPIL3 MIR4715 KCTD18 SNORD70 SNORD115-1 MC4R SNORD115-20 SNORD115-23 SNORD115-22 SNORD115-25 SNORD115-24 SNORD115-26 SNORD115-28
SNORD115-37 SNORD115-33 SNORD115-30 PWAR4 SNORD115-34 SNORD115-35 SNORD115-38 SNORD115-39 SNORD115-14 SNORD115-16 SNORD115-17 SNORD115-27 SNORD115-18 SNORD115-19 SNORD115-13 NBEAL1 SNORD11 SNORD11B RELCH FANCB MOSPD2 TRAPPC2 RAB9A OFD1 HERC2
GPM6B DDI1 LHX5 SDSL PLBD2 SDS OCA2 TBX5 TBX5-AS1 MARCO EN1 MIR2909 AATF WDR7 MIR2053 LINC01101 INHBB RALB ENPP2 CCDC93 TFCP2L1 CCN3 NAT2 TRMT61B NAT1
HERC2P9 DBI C2orf76 C1QL2 CASP10 STEAP3 ATP10A AOX1 LOC100507140 BZW1 AOX2P SGO2 LINC00929 TMEM237 SPATS2L STRADB TRAK2 ALS2 LOC100128993 LOC649352 CFAP73 SLC8B1 DDX54 RITA1 DRC10
TPCN1 PWAR1 SNORD115-2 SNHG14 SNORD115-21 SNORD115-31 SNORD115-15 SNORD115-32 RNU4ATAC CLASP1 ADCY8 NOP58 CDH7 BRAP APBA2 DSCC1 OXR1 TAF2 RBM19 DTX1 PIGN SNORD116-8 SNORD116-5 SNORD116-7 SNORD116-2
SNORD116-6 SNORD116-25 SNORD116-27 SNORD116-21 SNORD116-10 SNORD116-12 SNORD116-24 SNORD116-26 SNORD116-22 SNORD116-23 SNORD116-28 SNORD116-4 SNORD116-1 SNORD116-20 SNORD116-29 SNORD116-19 SNORD116-18 SNORD116-11 SNORD116-13 SNORD116-15 SNORD116-14 SNORD116-17 SNORD116-16 SNORD64 SNORD107
SNORD108 PWARSN PWAR5 SNORD116-9 SNORD116-3 BCL2 NEGR1-IT1 TBX3 EHD3 TMEM185B XDH EPB41L5 MIR4693 HAS2-AS1 HAS2 PPP1CB TMEM37 SPDYA CFLAR-AS1 CFLAR NDUFB3 GLI2 SCTR HYCC2 GABRB3
MPP4 CDK15 GSDMC FAM117B SACK1A-AS1 RASAL1 ZHX2 CAPN13 CSNK2A3 CATSPERT FAM76B CEP57 MTMR2 SATB2-AS1 MAIP1 TYW5 C2orf69 MYADML FOSL2 FTCDNL1 ZBED5 ZBED5-AS1 ATXN2 SNURF ACACA
DNMT3A CFAP221 TMEM177 LOC100505716 CAPN14 GALNT14 ASAH1 PTPN4 NLRC4 YIPF4 SLC30A6 ADGRE1 PDGFD C8orf48 PLB1 DPY30 MIR4765 PCARE MTNR1B MIR4490 DERL1 SACK1A MIR4663 C8orf76 TBC1D31
TSN NIFK NIFK-AS1 NPAP1 ALDH2 TRIM64B MAPKAPK5-AS1 ADAM1A ERP29 TMEM116 MIR1301 SATB2 LOC100271832 TSLIG3A ZRANB2-DT ENDOD1 SPAST IZUMO1R HEPHL1 PTPN11 BABAM2-AS1 MIR4263 LOC100128714 CCDC150 LOC100130452
SRD5A2 MIR5009 CCDC121 TUSC3 MIR4472-2 TNFRSF11B MTBP PCM1 CLIP4 TTC27 TOGARAM2 SLC35F6 CENPA C2orf66 FAT3 CDC42EP3 SRSF8 POMC RBKS MRPL33 PGAP1 SMCO4 UBTFL1 DTNB AARD
RAD21 RAD21-AS1 MIR3610 EIF2B4 GTF3C2-AS1 CACNA1B SNORD115-3 PWRN1 SNORD115-4 SNORD115-6 SNORD115-7 SNORD115-8 MIR4299 KLHL38 ARHGAP42 RASGRP3 ARHGEF34P OR2A7 NAA25 UTP23 MRE11 GPR83 ANKRD49 SUPT7L SPATA31H1
CYP1B1 ZNF512 MIR4300 STK17B MED30 LINC00964 ZNF572 RNF139 SQLE TYW2 GTF3C3 GPN1 MIR620 ATL2 MED17 MAP1LC3B2 ANXA13 ZHX1 ZHX1-C8orf76 LINC00173 CIB4 CIMIP2C KCNK3 CALCB LOC100288911
SAMD12-AS1 SLC36A4 SLC30A8 PRR30 PREB ABHD1 CGREF1 TCF23 MSR1 SNRPN PRCP OST4 AGBL5 TMEM214 MAPRE3 TRIM54 MPV17 SLC30A3 UCN DNAJC5G FGL1 SLC4A1AP KDM4E KDM4D CWC15
SERPINB3 ASXL2 SNORA8 SNORA1 SNORA32 SNORA18 MIR1304 SNORA40 TAF1D CEP295 BKGD SCARNA9 SNORA25 SNORD6 SNORD5 NAALAD2 CHORDC1 DEUP1 AMOTL1 FUT4 C11orf97 PIWIL4 SLC5A6 PTH GTF3C2
SNORD115-43 SNORD115-29 SNORD115-36 SNORD115-11 SNORD115-10 ATRAID CCDC90B COPB1 ARHGAP6 PURG STAT1 SNORD115-5 SNORD115-9 SNORD115-12 MRPL13 ACAD10 EED MAPKAPK5 OTOF FER1L6-AS1 LINC00486 TEX15 ATAD2 SESN3 FAM91A1
NTAQ1 PSD3 VSTM5 EIF3H PARD3 MIR548AL TMEM135 ICA1L EMILIN1 KHK MIR3920 CYP1B1-AS1 DNAH7 TRPC6 TATDN1 LBH NLGN1 MIR383 FBXO21 TESC MED13L NEMP2 FRMPD4 SNORD92 SPRING1
HNRNPLL RNFT2 HRK RAB30-DT SNORA70E DDIAS PCF11 ANKRD42 FAM181B GPATCH11 KIF3C FEZ2 HEATR5B PSMA1 STRN MFSD6 VIT SLC7A2 GLS INPP1 CALCA CYP2R1 INSC ANKAR YPEL5
FBXO11 GALNT18 GEMIN6 LOC375196 MORN2 DHX57 ARHGEF33 MTSS1 SOS1 NDUFB9 NABP1 DPYSL5 MOB4 HSPD1 HSPE1-MOB4 HSPE1 COQ10B SF3B1 CENPO PTRHD1 CAD NOX4 SNX17 CDKL4 MARS2
SNTB1 STAT4 TRPS1 KLHL29 KRTCAP3 FNDC4 NRBP1 GCKR IFT172 FOXN2 PPP1R21 CCDC83 CREBZF TMEM126A TMEM126B CCDC89 PICALM STON1 HIKESHI FBXO32 LINC00869 BABAM2 CEBPZ SULT6B1 FGF20
CEBPZOS EIF2AK2 TMEM65 VPS37A FZD4 PRSS23 LOC100506368 OR7E2P DEPTOR LHCGR C2orf80 SLC39A10 TYR SNORD109A SNORD109B H2BC18 MTMR7 SNORD53 HECW2 OSGEPL1 ORMDL1 PMS1 COLEC10 ASNSD1 SLC40A1
MTUS1 RAB30 RAB10 HADHA ATP8B1 TRIM49 LINC01121 MSH6 PDE3B CALM2 ANGPTL5 LINC01118 MCFD2 MICU3 MIR548AD WRN LINC01119 TTC7A TRIB1 ADCY3 PRKD3 NDUFAF7 DNAJC27 EFR3B QPCT
RMDN2 FER1L6 GABRG3 PDGFRL RAB38 GRM5-AS1 RFTN2 CAVIN2 ATAD2B FOLH1B TRIM77 ZNF513 FTH1P3 PPM1G PCGEM1 SELENOI DRC1 BMAL1 BTBD10 MAP4K3 TP53I3 FKBP1B SF3B6 WDCP MFSD2B
MMP13 UBXN2A COL14A1 GTF2A1L RRAS2 TERB1 LINC00536 LINC01134 CCDC81 ERLEC1 CHAC2 CRIM1 CNOT7 ZDHHC2 SMIM1 PANX1 GFOD3P CCDC27 TMPRSS12 LETMD1 HIGD1C SLC11A2 ATF1 LRRC47 DFFB
C1orf174 FAR1 CEP104 HIBCH FAM228A SAMD12 SLC8A1 EXT1 NSMCE2 NAB1 PREPL PPM1B NCOA1 SLC3A1 MMP3 MMP1 MMP10 MMP12 WTAPP1 SIX3 SIX2 STON1-GTF2A1L CNTN5 GAREM2 STPG4
PFN4 FAM228B KCNK12 EPCAM MIR559 LOC284661 DNAJC27-AS1 MYO1B CTSC TMEFF2 ANKRD44 BOLL HADHB ADGRF3 PLCL1 LOC728730 SYTL2 ITSN2 DYNC2H1 DCUN1D5 CMTM4 DYNC1LI2 AKAP19 PGR SPON1
TRIM49C MIR3682 GPR75 PSME4 MIR558 GPR75-ASB3 ASB3 GRM5 TMEM178A WDR75 FSHR WRAP73 TPRG1L TFCP2 CSRNP2 TP73 DKK3 SRBD1 MMP8 AJAP1 TMEM247 ATP6V1E2 CRIPT RHOQ PIGF
LINC00977 THUMPD2 CEP126 LINC01346 MIR4689 CAMKMT MTIF2 PRORSD1P RPS27A COL3A1 MIR3606 MIR1245A MIR1245B MSH2 MIR4437 MIR4417 MSTN LTBP1 CLHC1 HCRT GHDC KCNH4 WASHC5 LRPPRC TMT1A
PWRN2 MIR551A MIR708 MIR5579 WDR43 LCLAT1 USP47 PARVA MICAL2 MMP27 SOCS5 LINC00309 EPAS1 ACOT7 SERTAD2 LOC339807 ACTR2 TSPYL6 UGP2 DIRC1 NEUROD1 ITGA4 MIR3129 HSPB9 KAT2A
RAB5C DHX58 ME3 SLC1A4 LOC400958 CEP68 NKIRAS2 PRKCE KCNG3 RTN4 GPR153 HES3 RNF207 ICMT RPL22 LOC388942 CHD5 NUP35 LOC728819 DUSP19 DYNC2LI1 ABCG5 PLEKHH2 PLEKHH3 CCR10
TUBG2 SPRED2 NEGR1 MIR5010 SLC8A1-AS1 BIRC2 TUBG1 BIRC3 ADAMTS14 VPS54 CWC22 LGALSL TMEM123 LINC00958 LINC02898 MDH1 PPP1R1C HSD17B1 MIR4434 AFTPH ITPRID2 RAB1A DNAJC10 FRZB NCKAP1
CCL3L1 CCL3L3 FAM47C CCL4L1 CCL4L2 NAGLU LIPT2 RAMP2-AS1 RAMP2 DNAJC7 CNP CNTD1 VPS25 WNK4 COA3 RPL23AP32 MIR139 PDE2A ZNF385C ATP6V0A1 TFPI MTA3 KCNAB2 TEAD1 WDPCP
ABCG8 NBR2 CNTNAP1 PSMC3IP COASY MLX PPME1 OXER1 HAAO RASSF10 CFAP300 PDE1A LINC00908 STAT5B MIR1258 LOC100131655 HES2 ESPN MIR4252 CSMD3 LINC01281 PLEKHB1 COA4 MRPL48 PAAF1
MMP7 DYNLT3 XK CYBB CERKL RELT KCNE3 COL5A2 CIMIP6 KRT14 KRT9 ARAP1 CAVIN1 KRT13 LINC00974 KRTAP17-1 KRTAP16-1 STAT5A ZNF516 RETREG3 TPBGL LINC00861 DUSP21 PRDM16-DT ACTRT2
LOC339298 STAT3 NOL9 PLEKHG5 TAS1R1 MIR4251 TNFRSF25 ZBTB48 KLHL21 MMP20 ZNF804A RND2 VAT1 PTGES3L THAP3 PHF13 RUNDC1 RPL27 IFI35 FAM66A CALCRL PKDCC DNAJC11 RAB6A MIR4696
DNAJB13 GALR1 TMEM47 MAGEB16 POLD3 P2RY6 P2RY2 OTC SRPX MAOB PGM2L1 FAM47A ZSWIM2 ARHGEF16 MEGF6 YAP1 BECN1 KLHL11 ODAD4 KRT19 KRT15 COX7A2L AARSD1 PTGES3L-AARSD1 TSHZ1
PTGR3 LINC00671 AOC2 AOC3 AOC4P G6PC1 PSME3 KLHL10 ZFC3H1 THAP2 FAABTP KRT38 LOC100505782 KRT36 KRT31 KRT37 KRT32 KRT35 KRT33A NEU3 EZH1 EML6 UBTF ARRB1 MIR326
SEPTIN14P20 MIR561 BIRC6 HACD2 KRT20 FKBP7 PJVK PRKRA TTN TTN-AS1 UCP2 CCDC141 UCP3 FUNDC1 NDP LOC400655 UBE2E3 ZNF236 MYLK-AS1 ADCY5 FBXO15 C18orf63 TIMM21 GPR34 GPR82
TENM4 FAM168A CHRDL2 MAOA PPP1R2C FAM47B CFAP47 H2AP RPGR SLC4A1 C2CD3 ARHGEF17 LOC100505817 SMIM21 ACLY TBC1D15 MRS2P2 PHOX2A INPPL1 FOLR2 TPH2 NT5C3B RAB21 NARS2 EIF1
TMUB2 ATXN7L3 NPHP4 STARD10 MIR4692 ATG16L2 HROB ASB16-AS1 ASB16 OR2AT4 CNDP1 ZNF407-AS1 SLC25A39 MIR548I3 CNDP2 DIPK2B ZNF407 XRRA1 RNF169 EMSY LRRC32 MBP CLPB KRT12 PLEKHA3
RBM45 OSBPL6 CYB5A LOC100132831 NYX MYLK FOLR3 FOLR1 CCDC14 MID1IP1 ROPN1 PRDM16 KRTAP4-1 KRTAP4-3 KRTAP4-2 KRTAP4-5 KRTAP4-4 KRTAP4-6 KRTAP9-1 KRTAP4-12 FSIP2 KRTAP2-3 FAM171B FKBP10 P3H4
LOC100287015 DIPK1C SPCS2 DEFA10P EML4 GAST ITGA2B GRN KRT17 KRT16 KRT42P FAM171A2 GPATCH8 SLCO2B1 WNT11 RUNDC3A LOC283214 KRTAP2-1 KRTAP2-2 SNORD15B SNORD15A KLHL35 RPS3 UMPS KRTAP1-3
KRTAP1-1 KRTAP3-1 KRTAP1-5 KRT23 KRT39 KRTAP3-2 KRTAP3-3 KRT40 KRT10 KRT28 MIR5002 KRT10-AS1 ZC3H15 EFHC2 KRTAP4-11 LGR5 HAP1 BCOR CASK USP9X MPC1L MED14 ATP6AP2 CXorf38 DDX3X
LAMTOR1 ANAPC15 B3GNT6 OMP G6PC3 CAPN5 TMEM101 NAGS LSM12 LANCL3 P4HA3 KRTAP4-9 KRTAP2-4 GDPD4 DEFA4 DEFA6 JUP HDAC5 THAP12 SERPINH1 MOGAT2 MAP6 GDPD5 KRT33B KRT26
KRT27 KRT25 GULP1 MYO7A TSKU RHBDL3 CCDC200 TMEM106A GUCY2EP MIR3165 ANGPT2 CD300LG FAM215A LRTOMT

Low copy number (1761):
ADCY2, AFF4, APBB2, NRK, MGAT5, UGGT2, KCNMB2, UNC13C, TEX13A, NXPH2, CCSER2, LOC442132, ABCA13, ZNF717, CD1C, CD1A, LOC646268, OR10K2, CD1B, HTR2C, FNDC3A, ETV3, CYCSP52, ETV3L, INSRR,
SH2D2A, FCRL4, CRABP2, MRPL24, METTL25B, ISG20L2, HDGF, PRCC, NES, BCAN, ROCK1P1, FCRL5, OR10T2, CD1E, OR10R2, OR10K1, BRCA2, KATNAL2, KIRREL1, SNX13, MIR765, LRRC71, ARHGEF11, FCRL1, FCRL2,
FCRL3, CD5L, MIR9-1HG, MIR9-1, TTC24, NAXE, GPATCH4, RHBG, HAPLN2, TSACC, BGLAP, PAQR6, CCT3, VHLL, SMG5, GLMP, TMEM79, OR6K6, OR6N2, OR6N1, OR6K2, OR10Z1, OR10X1, OR6K3, OR6P1,
CD1D, TOP1P1, FMO2, FMO6P, MIR1295A, MIR1295B, FMO3, GORAB, PRRX1, DNMT3B, MEF2D, FMO4, FAM153B, SELE, METTL18, OPA3, FIRRM, MIR557, SCYL3, PEAR1, HAX1, IL6R, NTRK1, PMF1, PMF1-BGLAP,
IQGAP3, MNDA, PRRC2C, FMO1, AQP10, ATP8B2, MAEL, POGK, ILDR2, TADA1, CREG1, SELL, MPC2, TIPRL, ANKRD36BP1, SFT2D2, LOC100505918, XCL2, XCL1, FMO9P, UBAP2L, ADCY10, SPTA1, PYHIN1, LINC01142,
NTMT2, MIR3119-1, MIR3119-2, BCKDK, PRSS8, PRSS36, KAT8, SDHC, CFAP126, MPZ, LOC100505795, GPA33, STYXL2, RCSD1, SLC25A44, SEMA4A, SLC19A2, CCDC181, BLZF1, TBX19, MUC4, LOC440700, MIR3658, FAM78B, MIR921,
DPT, OR6Y1, AIM2, IFI16, RGS4, RGS5, HSD17B7, MIR556, C1orf226, SPATA46, UHMK1, MIR4654, MIR3128, NFE2L2, FCRLA, FCRLB, DUSP12, NIT1, KLHDC9, B4GALT3, PFDN2, UFC1, ARHGAP30, USF1, NECTIN4,
DEDD, USP21, PPOX, TSTD1, FCER1G, TOMM40L, MIR5187, APOA2, ADAMTS4, NDUFS2, NR1I3, PCP4L1, THSD7A, LMX1A, RPL31P11, ITLN1, ITLN2, LINC01133, OR10J3, NUP85, SUMO2, DUSP23, CFAP45, NT5C, ARMC7,
OR10J1, CRP, VSIG8, CADM3-AS1, ACKR1, CADM3, CD247, KCNJ10, PIGM, ATP1A2, SCARNA4, DCAF8, SUMO1P3, PEA15, CHRNB2, NHLH1, SNORA80E, RXFP4, RIT1, SSR2, MIR555, RUSC1-AS1, KHDC4, ARHGEF2, RUSC1,
CASQ1, KRTCAP2, NCSTN, CLK2, ENTREP3, SCAMP3, MIR92B, MUC1, THBS3, MTX1, FDPS, PMVK, TRIM46, CKS1B, MIR4258, PYGO2, PBXIP1, SHC1, ZBTB7B, ADAM15, DCST1, EFNA4, EFNA3, LOC100505666, POU2F1,
DCST2, SYT11, F5, POU5F1P4, SLAMF7, LY9, GPR161, TMCO1, PKLR, HCN3, LINC00626, ATP1B1, FDXR, CDR2L, HID1, GRIN2C, OTOP2, USH1G, NAT9, MIR3615, NHERF1, CD300LF, NUF2, CCDC190, SH2D1B
